# Ganglioside GM2 (d18:0/12:0)

Organism: Homo sapiens
Source: Harmonizome dataset HMDB Metabolites of Enzymes
Set type: metabolite
Association: protein-metabolite associations by manual literature curation
Measurement: association by literature curation

Genes (44):
B3GALT4, B3GALT5, B3GNT5, B4GALNT1, CD1A, CD1B, CD1C, CD1D, CD1E, CPTP, GBA2, GBGT1, GLTP, GLTPD2, GM2A, GPAA1, LBP, NEU3, NPC2, PIGA, PIGB, PIGC, PIGF, PIGG, PIGH,
PIGK, PIGL, PIGM, PIGN, PIGO, PIGP, PIGQ, PIGS, PIGT, PIGU, PIGV, PIGW, PIGX, PIGY, PIGZ, PLEKHA8, PLEKHA8P1, ST3GAL5, ST8SIA1

Link: http://www.hmdb.ca/metabolites/HMDB11894
